Set: M lineage variant WBPhenotype:0000095
Species: Caenorhabditis elegans
Database: WormEnrichr library RNAi Phenotypes WormBase 2018
Set type: genes associated with a phenotype

Genes (10):
ceh-20, ceh-34, hlh-1, lit-1, mab-5, mls-2, pop-1, sys-1, unc-62, wrm-1
